Organism: Homo sapiens
Source: ChEA3 tissue library, skin
Content: genes co-expressed with the factor in samples of this tissue

Co-expressed genes (300):
HLA-V, MROH7, POU2AF1, MC2R, NDP, KCNJ6, HOXB13, RP11-483E23.2, SRRM4, RP11-578F21.4, RP11-814E24.1, DISP2, AGO2, PLCXD3, BLK, STUM, PDE10A, GNLY, FAM9A, BORCS8, IL17REL, AC079753.4, PKNOX2, GABRA2, TRBV2,
GSG1L, MECOM, ADAP1, FAM169BP, TNR, ARL10, LST1, HMGB1P17, NRN1, SLC4A5, DMRTC1, PCSK5, KIR2DS3, BTBD19, GRM2, TARM1, TRBV14, CSMD1, SEPTIN7P2, SHANK1, DBH, SHISAL2A, CCL17, SCN2B, SBK1,
CD300E, RBM47, HLA-F, MYLK3, TCF21, MEIS2, AC019206.1, RASAL3, TRGV4, RP11-536C10.3, ONECUT1, ANKRD30BL, DLGAP3, TTC7B, PPIAL4G, ADGRF2P, CABP1, SIRPG, SPOCK2, NUPR1, AC079248.1, FUT7, KSR2, ZC3H12D, FCN1,
RP11-692E14.1, TRBJ1-1, ATXN3, CSTPP1, KRTAP21-4P, CLEC4G, CCR4, KCNK6, NLRC5, TNFRSF4, NLRC3, RNFT2, FCGR2C, SPN, GOLGA2P9, IKZF3, HK3, TMCO5B, ALOX15, SARDH, FMNL1, LSAMP, TMC8, LAT, RP11-844G16.1,
MAB21L3, TTLL5, IL9R, ACAP1, EYA3, MUC6, UBASH3A, ZNF831, CCDC88B, MYO1F, PLCB2, TIGIT, CYTH4, PSTPIP1, TRBV1, SCART1, KRT26, TNFRSF18, FNIP2, CTLA4, GAD2, AKNA, SLC12A5, AC156455.2, PTPN7,
TRAV12-3, IGSF9, TRAV35, MYO1G, FLRT2, ZC3H11D, SAMHD1, SHISA9, TSPAN32, MUC3A, PGM5P2, FGD2, PRR21, CCDC141, ITK, S1PR4, PIK3R5, EFCAB12, TRBV13, SCLY, JAK3, TBC1D10C, SZT2, TRAV6, AC115115.4,
ADGRG5, GOLGA6L2, C20orf204, FBXO15, CD99P1, KCNB1, RCSD1, RP11-472E5.3, KIAA1328, KDELR1, SLC17A7, ALPK1, EFCAB3, CD163, C11orf21, ACSM2A, LDLRAD4, ZNF19, ZNF670-ZNF695, TCAF2, AL023806.1, TMEM78, IL2RG, SLCO2B1, CCDC13,
MYO7A, ACOT11, ITGB2, ALOX5, TNFRSF1B, ZNF471, CIITA, ITGAM, RPLP0P2, UNC13D, FGF13, PDP2, TESPA1, ADAM32, CLEC2D, KLRD1, NPIPB4, MANSC4, CCDC30, C4BPB, WTIP, TOGARAM2, TRAF3IP3, RP11-47I22.4, CYP2C9,
AOAH, CCDC125, MTRFR, SIGLEC1, SYNE3, ITGAX, TRBJ1-4, RNF125, MCF2L2, FAM228B, SLFN12L, ELMO1, FCRL3, STK33, DOCK8, SNX20, PSD4, REL, DDHD1, HLA-DQA1, ARHGAP9, LILRB4, SPINK9, LILRB5, GADL1,
KLHL6, MGAT4C, ARHGAP45, STAB1, IL21R, HELB, CFLAR, CD84, MIPEPP2, CD28, PLEKHM1P1, SKAP1, ANKRD44, XAF1, CHFR, SLC2A5, ZNF506, PLEKHA6, RPS6KA5, ITGAL, CHST12, FGD3, PEAK1, MPV17L, CARINH,
GOLGA6L22, NCKAP1L, TTC34, INO80C, ACKR2, TCF7, TNFSF14, CORO1A, MYORG, KYNU, OR2W1, INTU, APOL4, ST8SIA1, PIPSL, ABCA9, C12orf76, TIGD1, EFHC1, CYP46A1, CR1, ZNF519, CYB5R4, CTD-2554C21.2, ARHGAP4,
CCDC90B, STARD9, POLR1HASP, REPS2, CLN5, SPATA6L, BIN2, IFT81, FCRL5, RASSF4, CD209, GBP4, VAV1, NBPF19, ABCC9, HSPA7, B4GALNT2, LILRB2, ARHGAP30, TPH2, IGFL4, PGGHG, CYP3A5, KIR3DL2, PARP11

Transcription factor: ZNF585B (zinc finger protein 585B)
